Organism: Arabidopsis thaliana
Source: miEAA, miRBase Seed family mature

microRNAs (1):
- ath-miR172d-5p

microRNA set: CAACAUC
